# decreased duration of S-phase DNA damage checkpoint

Organism: Schizosaccharomyces pombe
Source: PomBase single-locus phenotype annotations

A cell cycle checkpoint phenotype in which the duration of cell cycle arrest or delay due to regulation by the S-phase DNA damage checkpoint is lower than in wild type.

Genes whose perturbation gives this phenotype (3):
- atl1 (alkyltransferase-like protein Atl1): atl1delta (deletion, Other) PMID:22658721
- rqh1 (RecQ type DNA helicase Rqh1): rqh1-G804D (amino_acid_mutation, Not assayed or wild type, Western blot assay) PMID:32541066
- spp2 (DNA primase large subunit Spp2): spp2-9 (unknown, Not assayed or wild type, Western blot assay) PMID:11027257; spp2delta (deletion, Western blot assay) PMID:11027257

Further genes annotated to more specific terms (4):
- aph1 (bis(5'-nucleosidyl)-tetraphosphatase)
- cds1 (replication checkpoint kinase cds1)
- hsk1 (Dbf4(Dfp1)-dependent protein kinase Hsk1)
- pcf1 (histone H3-H4 chaperone, CAF assembly factor (CAF-1) complex subunit A Pcf1)

Identifier: FYPO:0004371
Synonyms: decreased duration of intra-S DNA damage checkpoint; decreased duration of mitotic S-phase DNA damage checkpoint; decreased duration of S-phase DNA damage checkpoint activation; decreased duration of S-phase DNA damage checkpoint during vegetative growth; reduced duration of S-phase DNA damage checkpoint
Parent terms: is a abnormal mitotic DNA damage checkpoint
Child terms with annotated genes: decreased duration of S-phase DNA damage checkpoint during cellular response to hydroxyurea (4)
